Organism: Bos taurus
Source: Gene Ontology annotations
Aspect: molecular function
Evidence codes: IBA biological aspect of ancestor; IDA direct assay; IEA electronic annotation; ISS sequence or structural similarity

Genes annotated directly (8):
- ASCC3 (activating signal cointegrator 1 complex subunit 3): enables, IEA; ISS; IBA
- DHX9: enables, IDA PMID:7511411; IEA; IBA
- ERCC3: enables, IEA; ISS; IBA
- FBH1: enables, IEA; IBA
- MCM5 (minichromosome maintenance complex component 5): contributes to, IBA
- MCM8 (minichromosome maintenance 8 homologous recombination repair factor): enables, IEA; ISS
- MCM9 (minichromosome maintenance 9 homologous recombination repair factor): enables, IEA; ISS
- RECQL5: enables, IEA; IBA

Genes annotated directly: enables, IEA (9):
- BLM
- FANCM (FA complementation group M)
- HELQ
- HFM1
- RECQL
- RECQL4
- WRN
- XRCC5 (X-ray repair cross complementing 5)
- XRCC6 (X-ray repair cross complementing 6)

Further genes annotated to more specific terms (1):
MCM6

GO term: 3'-5' DNA helicase activity
Unwinding a DNA helix in the direction 5' to 3', driven by ATP hydrolysis.
Identifier: GO:0043138
Synonyms: 3' to 5' DNA helicase activity; ATP-dependent 3' to 5' DNA helicase activity; ATP-dependent 3'-5' DNA helicase activity
Parent terms: is a DNA helicase activity
Child terms with annotated genes: single-stranded 3'-5' DNA helicase activity (3)
